trichothiodystrophy
Rattus norvegicus, Rat Genome Database disease ontology annotations

A syndrome characterized by sparse, brittle, sulfur-deficient hair that is easily broken and in more severe cases delayed development, significant intellectual disability, and recurrent infections.

Identifier: DOID:0111866
Synonyms: ichthyosiform erythroderma with hair abnormality and mental and growth retardation; PIBIDS Syndrome; Pollitt syndrome; Trichothiodystrophies; trichothiodystrophy syndrome; trichothiodystrophy syndromes
Parent terms: is a syndrome; is a Skin Abnormalities; is a Genetic Skin Diseases; is a Multiple Abnormalities
Child terms with annotated genes: HELIX syndrome (1); nonphotosensitive trichothiodystrophy (6); photosensitive trichothiodystrophy (5)
Evidence codes: ISO sequence orthology

Genes annotated directly (5):
- Ercc2 (ERCC excision repair 2, TFIIH core complex helicase subunit): ISO PMID:10416615; ISO from ClinVar PMID:11335038; ISO PMID:23046824
- Ercc3 (ERCC excision repair 3, TFIIH core complex helicase subunit): ISO PMID:9012405
- Mplkip (M-phase specific PLK1 interacting protein): ISO from CTD
- Plk1 (polo-like kinase 1): ISO from ClinVar PMID:25741868
- Tars1 (threonyl-tRNA synthetase 1): ISO from ClinVar PMID:25741868

Further genes annotated to more specific terms (7):
Cirop, Cldn10, Aars1, Mars1, Gtf2h5, Rnf113a1, Gtf2e2
